microRNA set: ephrin receptor activity (GO:0005003)
Species: Homo sapiens
Database: miEAA, GO Annotations indirect mature

microRNAs (49):
- hsa-miR-1260b
- hsa-miR-1277-5p
- hsa-miR-147a
- hsa-miR-181a-5p
- hsa-miR-190a-3p
- hsa-miR-20b-5p
- hsa-miR-223-5p
- hsa-miR-2277-3p
- hsa-miR-297
- hsa-miR-3148
- hsa-miR-3191-5p
- hsa-miR-323a-5p
- hsa-miR-326
- hsa-miR-330-5p
- hsa-miR-335-5p
- hsa-miR-342-3p
- hsa-miR-34a-5p
- hsa-miR-3662
- hsa-miR-377-3p
- hsa-miR-4421
- hsa-miR-4668-5p
- hsa-miR-5010-3p
- hsa-miR-5011-5p
- hsa-miR-511-3p
- hsa-miR-515-5p
- hsa-miR-518c-5p
- hsa-miR-519d-5p
- hsa-miR-519e-5p
- hsa-miR-542-3p
- hsa-miR-5584-5p
- hsa-miR-567
- hsa-miR-5695
- hsa-miR-5699-3p
- hsa-miR-574-5p
- hsa-miR-580-5p
- hsa-miR-593-3p
- hsa-miR-603
- hsa-miR-624-3p
- hsa-miR-6748-3p
- hsa-miR-6764-3p
- hsa-miR-6818-3p
- hsa-miR-6818-5p
- hsa-miR-6824-3p
- hsa-miR-6845-3p
- hsa-miR-6867-5p
- hsa-miR-6895-3p
- hsa-miR-8485
- hsa-miR-876-3p
- hsa-miR-93-3p
